Organism: Homo sapiens
Source: miEAA, NPInter precursor

microRNAs (1):
- hsa-mir-30c-1

microRNA set: RP13-270P17.1
